Structure: ventral root
Species: Danio rerio
Database: Alliance of Genome Resources curated wild-type expression
Description: The efferent motor portion of the spinal nerve root.
Identifier: ZFA:0000705
Synonyms: ventral roots
Parent terms: is a anatomical entity; is a portion of tissue; part of spinal nerve root
Aspect: zebrafish anatomy

Genes expressed here (6):
- xgb (x globin): (Adult, immunohistochemistry) PMID:21949889
- wif1 (wnt inhibitory factor 1): (Larval:Protruding-mouth, RNA in situ) PMID:25268888; (Hatching:Long-pec, RNA in situ) PMID:25268888
- nkx2.2a (NK2 homeobox 2a): (Larval:Protruding-mouth, RNA in situ) PMID:18176560; (Hatching:Long-pec, RNA in situ) PMID:18176560
- prdm12b (PR domain containing 12b): (Pharyngula:Prim-5, RNA in situ) PMID:24631215
- alcama (activated leukocyte cell adhesion molecule a): (Hatching:Long-pec, immunohistochemistry) PMID:18665394
- mbpa (myelin basic protein a): (Larval:Day 4, RNA in situ) PMID:22128191; (Larval:Day 4, RNA in situ) PMID:25268888
